Organism: Arabidopsis thaliana
Source: Gene Ontology annotations
Aspect: molecular function
Evidence codes: IDA direct assay; IEA electronic annotation

Genes annotated directly (1):
- GLX2-1 (glyoxalase 2-1): enables, IDA PMID:18782082; IEA

GO term: beta-lactamase activity
Catalysis of the reaction: a beta-lactam + H2O = a substituted beta-amino acid.
Identifier: GO:0008800
Parent terms: is a hydrolase activity, acting on carbon-nitrogen (but not peptide) bonds, in cyclic amides
